proximal/distal axis specification (GO:0009946)
Caenorhabditis elegans, WormEnrichr library Coexpression Predicted GO Biological Process 2018

Set type: genes predicted for the term from their co-expression with genes already linked to it

Genes (200):
lin-10, dct-1, ceh-6, alg-1, madd-2, F14B4.1, elks-1, set-16, syd-2, cdh-3, lin-59, cdc-25.2, goa-1, sex-1, daf-19, afd-1, ptrn-1, R09E10.5, lam-1, ceh-16, vab-1, chd-3, unc-84, cwn-2, dot-1.1,
sox-2, sup-12, pkn-1, cht-1, pop-1, plx-2, mel-11, swsn-1, exc-4, nono-1, zfh-2, hbl-1, nsy-1, vav-1, B0198.3, fox-1, frm-2, lit-1, puf-9, let-19, magi-1, pptr-1, sor-1, egl-44, lin-40,
cyd-1, grdn-1, sup-37, ced-11, lrp-2, pqn-80, apb-1, mls-2, elt-1, lam-2, mig-15, unc-44, mab-20, alg-2, unc-34, dpy-27, unc-5, syg-2, atg-2, lin-17, unc-73, toca-1, hmg-1.1, mig-10, egl-30,
spat-3, shn-1, dep-1, epi-1, tbx-2, dpy-22, let-418, dgn-1, let-526, sax-3, gck-4, set-26, F47G4.4, ten-1, cam-1, ptp-3, unc-53, cfz-2, ceh-32, ain-2, epc-1, phm-2, let-60, hsp-3, ham-2,
eya-1, hid-1, sma-9, plx-1, cst-1, kal-1, src-1, pbrm-1, nhr-25, sma-1, bet-1, smp-1, ceh-36, nurf-1, plr-1, myrf-2, C17H11.6, zfp-1, cls-3, lgl-1, pdi-2, lin-66, ceh-20, kpc-1, tam-1,
dlg-1, ttx-1, zoo-1, hmp-1, aat-3, sam-10, klp-20, cdc-14, ntl-2.1, tlp-1, mig-13, sec-16A.2, coh-1, daf-1, jmjd-3.1, rnst-2, unc-62, ftt-2, lrch-1, sup-26, clec-78, crb-1, col-99, epg-7, tsp-21,
hmr-1, asd-2, dys-1, egl-46, hlh-14, unc-33, ceh-27, vab-3, cwn-1, gex-2, efn-4, sea-2, spc-1, ldb-1, col-76, dpy-23, jac-1, unc-130, hlb-1, ebax-1, dsh-1, vab-23, gpb-1, pmk-1, sdn-1,
daf-3, cnt-2, unc-70, zag-1, ddr-1, ajm-1, tol-1, casc-3, ags-3, nab-1, hst-3.2, apa-2, gei-4, fmi-1, pha-4, tln-1, let-413, unc-6, egl-27, mec-8, cbp-1, hlh-30, rho-1, syg-1, cdh-4
